# QT interval

Organism: Homo sapiens
Source: Harmonizome dataset GAD Gene-Disease Associations
Association: gene-disease associations curated from genetic association studies
Measurement: genetic association by data aggregation from genome-wide association and other genetic association studies

Genes (33):
- NOS1AP (nitric oxide synthase 1 adaptor protein)
- ACOT7 (acyl-CoA thioesterase 7)
- LIG3 (DNA ligase 3)
- ZC3H7A (zinc finger CCCH-type containing 7A)
- SNN (stannin)
- RNF207 (ring finger protein 207)
- CEP85L (centrosomal protein 85L)
- KCNH2 (potassium voltage-gated channel subfamily H member 2)
- KCNQ1 (potassium voltage-gated channel subfamily Q member 1)
- GOT2 (glutamic-oxaloacetic transaminase 2)
- TCL6 (T cell leukemia/lymphoma 6)
- ATP1B1 (ATPase Na+/K+ transporting subunit beta 1)
- KCNJ2 (potassium inwardly rectifying channel subfamily J member 2)
- PTPRG (protein tyrosine phosphatase receptor type G)
- SCN5A (sodium voltage-gated channel alpha subunit 5)
- PLN (phospholamban)
- SLC38A7 (solute carrier family 38 member 7)
- ELMO1 (engulfment and cell motility 1)
- NDRG4 (NDRG family member 4)
- ARHGAP10 (Rho GTPase activating protein 10)
- TNFRSF17 (TNF receptor superfamily member 17)
- CNOT1 (CCR4-NOT transcription complex subunit 1)
- SLC35F1 (solute carrier family 35 member F1)
- CLEC16A (C-type lectin domain containing 16A)
- LITAF (lipopolysaccharide induced TNF factor)
- PLEKHG5 (pleckstrin homology and RhoGEF domain containing G5)
- TTN (titin)
- RFFL (ring finger and FYVE like domain containing E3 ubiquitin protein ligase)
- PDE3A (phosphodiesterase 3A)
- ASF1A (anti-silencing function 1A histone chaperone)
- GINS3 (GINS complex subunit 3)
- OLFML2B (olfactomedin like 2B)
- NPHP4 (nephrocystin 4)
